# Brugada syndrome 1

Organism: Homo sapiens
Source: Alliance of Genome Resources disease annotations
Evidence codes: IAGP association of genotype and phenotype; IEA electronic annotation

A Brugada syndrome that has material basis in heterozygous mutation in the SCN5A gene on chromosome 3p22.

Associated genes (1):
- SCN5A (sodium voltage-gated channel alpha subunit 5): implicated, IAGP | implicated via orthology, IEA based on Scn5a (Mmu)

Identifier: DOID:0110218
Synonyms: BRGDA1; right bundle branch block, St segment elevation, and sudden death syndrome
Parent terms: is a Brugada syndrome; is a autosomal dominant disease
